Organism: Homo sapiens
Source: MSigDB 2026.2.Hs, GO biological process

Members (12):
- ATP13A1 (ATPase 13A1)
- ATP2C1 (ATPase secretory pathway Ca2+ transporting 1)
- ATP2C2 (ATPase secretory pathway Ca2+ transporting 2)
- RYR2 (ryanodine receptor 2)
- SLC11A1 (solute carrier family 11 member 1)
- SLC11A2 (solute carrier family 11 member 2)
- SLC30A10 (solute carrier family 30 member 10)
- SLC39A14 (solute carrier family 39 member 14)
- SLC39A8 (solute carrier family 39 member 8)
- SLC41A2 (solute carrier family 41 member 2)
- TMEM165 (transmembrane protein 165)
- TRPM2 (transient receptor potential cation channel subfamily M member 2)

Gene list: GOBP_MANGANESE_ION_TRANSPORT
manganese ion transport
Exact source: GO:0006828
